Organism: Homo sapiens
Source: miEAA, GO Annotations indirect mature

microRNAs (67):
hsa-miR-1273h-5p, hsa-miR-215-3p, hsa-miR-5693, hsa-miR-106a-3p, hsa-miR-2114-3p, hsa-miR-6794-3p, hsa-miR-3652, hsa-miR-6830-3p, hsa-miR-3681-3p, hsa-miR-106b-5p, hsa-miR-5582-5p, hsa-miR-4430, hsa-miR-3192-5p, hsa-miR-124-3p, hsa-miR-4797-5p, hsa-miR-185-5p, hsa-miR-142-3p, hsa-miR-6500-3p, hsa-miR-6765-5p, hsa-miR-4684-3p, hsa-miR-6879-3p, hsa-miR-6773-3p, hsa-miR-3689a-3p, hsa-miR-3689b-3p, hsa-miR-30b-3p,
hsa-miR-377-5p, hsa-miR-6823-3p, hsa-miR-3135b, hsa-miR-7851-3p, hsa-miR-3197, hsa-miR-4770, hsa-miR-1255b-5p, hsa-miR-4639-3p, hsa-miR-1255a, hsa-miR-2467-3p, hsa-miR-3689c, hsa-miR-6086, hsa-miR-1910-3p, hsa-miR-128-3p, hsa-miR-122-5p, hsa-let-7g-3p, hsa-miR-6780a-5p, hsa-miR-562, hsa-miR-3614-5p, hsa-miR-548an, hsa-miR-4257, hsa-miR-3177-5p, hsa-miR-6511a-5p, hsa-miR-4306, hsa-miR-504-3p,
hsa-let-7a-2-3p, hsa-miR-3664-5p, hsa-miR-6499-3p, hsa-miR-143-5p, hsa-miR-143-3p, hsa-miR-4719, hsa-miR-6088, hsa-miR-4756-3p, hsa-miR-500b-3p, hsa-miR-6736-3p, hsa-miR-511-5p, hsa-miR-216a-3p, hsa-miR-4642, hsa-miR-4280, hsa-miR-6787-3p, hsa-miR-6779-5p, hsa-miR-5698

microRNA set: histone H3K4 acetyltransferase activity (GO:0044016)
